Organism: Macaca mulatta
Source: Gene Ontology annotations
Aspect: molecular function
Evidence codes: IBA biological aspect of ancestor; IEA electronic annotation

Genes annotated directly (3):
- NAA15 (N-alpha-acetyltransferase 15, NatA auxiliary subunit): enables, IBA
- NAA16 (N-alpha-acetyltransferase 16, NatA auxiliary subunit): enables, IBA
- NAA25 (N-alpha-acetyltransferase 25, NatB auxiliary subunit): enables, IBA

Genes annotated directly: enables, IEA (4):
- BCAS3 (BCAS3 microtubule associated cell migration factor)
- BRPF1 (bromodomain and PHD finger containing 1)
- FNTB (farnesyltransferase, CAAX box, beta)
- PDCD5 (programmed cell death 5)

GO term: acetyltransferase activator activity
Binds to and increases the activity of an acetyltransferase, an enzyme which catalyzes the transfer of an acetyl group to an acceptor molecule.
Identifier: GO:0010698
Synonyms: acetyltransferase stimulator activity
Parent terms: is a enzyme activator activity
